Organism: Homo sapiens
Source: Enrichr library Human Phenotype Ontology
Set type: genes associated with a phenotype
Resource: http://www.human-phenotype-ontology.org/

Genes (10):
CBLIF, CDAN1, CDIN1, G6PC3, KLF1, PUS1, RPL26, RPL35A, RPS14, RPS17

Set: Abnormality of cells of the erythroid lineage (HP:0012130)
